microRNA set: oxidoreductase activity, acting on the aldehyde or oxo group of donors, NAD or NADP as acceptor (GO:0016620)
Species: Homo sapiens
Database: miEAA, GO Annotations indirect mature

microRNAs (16):
hsa-miR-1265, hsa-miR-1286, hsa-miR-143-5p, hsa-miR-3665, hsa-miR-376c-3p, hsa-miR-3944-5p, hsa-miR-4464, hsa-miR-4666a-5p, hsa-miR-4722-5p, hsa-miR-4748, hsa-miR-4764-5p, hsa-miR-5087, hsa-miR-657, hsa-miR-6841-5p, hsa-miR-8068, hsa-miR-873-5p
